Neonatal alloimmune neutropenia ORPHA:464370
Homo sapiens, Enrichr library Orphanet Augmented 2021

Set type: genes associated with a disease
Resource: http://www.orphadata.org/

Genes (101):
- FCRL6 (Fc receptor like 6)
- S100A8 (S100 calcium binding protein A8)
- ADGRE3 (adhesion G protein-coupled receptor E3)
- LILRB3 (leukocyte immunoglobulin like receptor B3)
- PTAFR (platelet activating factor receptor)
- DPEP2 (dipeptidase 2)
- AC079325
- SIGLEC9 (sialic acid binding Ig like lectin 9)
- IGSF6 (immunoglobulin superfamily member 6)
- CEACAM4 (CEA cell adhesion molecule 4)
- CLEC7A (C-type lectin domain containing 7A)
- MPEG1 (macrophage expressed 1)
- MYO1F (myosin IF)
- SLC11A1 (solute carrier family 11 member 1)
- DEFA1 (defensin alpha 1)
- FPR1 (formyl peptide receptor 1)
- CMTM2 (CKLF like MARVEL transmembrane domain containing 2)
- CXCR1 (C-X-C motif chemokine receptor 1)
- CD300A (CD300a molecule)
- MCEMP1 (mast cell expressed membrane protein 1)
- CLEC4A (C-type lectin domain family 4 member A)
- ITGAM (integrin subunit alpha M)
- LILRA3 (leukocyte immunoglobulin like receptor A3)
- S100A9 (S100 calcium binding protein A9)
- SIGLEC7 (sialic acid binding Ig like lectin 7)
- TLR8 (toll like receptor 8)
- FCN1 (ficolin 1)
- CCR2 (C-C motif chemokine receptor 2)
- CR1 (complement C3b/C4b receptor 1 (Knops blood group))
- CD300LF (CD300 molecule like family member f)
- RASGRP4 (RAS guanyl releasing protein 4)
- CD300LB (CD300 molecule like family member b)
- LIPN (lipase family member N)
- LST1 (leukocyte specific transcript 1)
- FCGR2A (Fc gamma receptor IIa)
- FGL2 (fibrinogen like 2)
- NFAM1 (NFAT activating protein with ITAM motif 1)
- SIRPB2 (signal regulatory protein beta 2)
- NCF1 (neutrophil cytosolic factor 1)
- FCGR2C (Fc gamma receptor IIc (gene/pseudogene))
- AC018755
- CEACAM3 (CEA cell adhesion molecule 3)
- FCER1G (Fc epsilon receptor Ig)
- FFAR2 (free fatty acid receptor 2)
- AOAH (acyloxyacyl hydrolase)
- GNLY (granulysin)
- CFP (complement factor properdin)
- CLC (Charcot-Leyden crystal galectin)
- CX3CR1 (C-X3-C motif chemokine receptor 1)
- CXCR2P1 (C-X-C motif chemokine receptor 2 pseudogene 1)
- PADI4 (peptidyl arginine deiminase 4)
- LRRC25 (leucine rich repeat containing 25)
- LILRA2 (leukocyte immunoglobulin like receptor A2)
- DEFA3 (defensin alpha 3)
- TREML1 (triggering receptor expressed on myeloid cells like 1)
- GIMAP4 (GTPase, IMAP family member 4)
- NCF1C (neutrophil cytosolic factor 1C (pseudogene))
- MNDA (myeloid cell nuclear differentiation antigen)
- MEFV (MEFV innate immunity regulator, pyrin)
- FPR2 (formyl peptide receptor 2)
- FCGR3A (Fc gamma receptor IIIa)
- LILRB2 (leukocyte immunoglobulin like receptor B2)
- SPI1 (Spi-1 proto-oncogene)
- CLEC12A (C-type lectin domain family 12 member A)
- S100A12 (S100 calcium binding protein A12)
- AQP9 (aquaporin 9)
- GZMH (granzyme H)
- JAML (junction adhesion molecule like)
- CLEC4D (C-type lectin domain family 4 member D)
- FCGR1BP (Fc gamma receptor Ib, pseudogene)
- LILRA5 (leukocyte immunoglobulin like receptor A5)
- C5AR1 (complement C5a receptor 1)
- NLRP9P1 (NLR family pyrin domain containing 9 pseudogene 1)
- TYROBP (transmembrane immune signaling adaptor TYROBP)
- LILRA1 (leukocyte immunoglobulin like receptor A1)
- TREM1 (triggering receptor expressed on myeloid cells 1)
- ITGAX (integrin subunit alpha X)
- ADGRG3 (adhesion G protein-coupled receptor G3)
- SIGLEC5 (sialic acid binding Ig like lectin 5)
- CASP5 (caspase 5)
- SIRPD (signal regulatory protein delta)
- CSF3R (colony stimulating factor 3 receptor)
- HK3 (hexokinase 3)
- CLEC4E (C-type lectin domain family 4 member E)
- PROK2 (prokineticin 2)
- GAPT (GRB2 binding adaptor protein, transmembrane)
- HCK (HCK proto-oncogene, Src family tyrosine kinase)
- OR52K3P (olfactory receptor family 52 subfamily K member 3 pseudogene)
- RGS18 (regulator of G protein signaling 18)
- CD300E (CD300e molecule)
- CXCR2 (C-X-C motif chemokine receptor 2)
- PPBP (pro-platelet basic protein)
- NCF1B (neutrophil cytosolic factor 1B (pseudogene))
- APOBEC3A (apolipoprotein B mRNA editing enzyme catalytic subunit 3A)
- P2RY13 (purinergic receptor P2Y13)
- PILRA (paired immunoglobin like type 2 receptor alpha)
- FGR (FGR proto-oncogene, Src family tyrosine kinase)
- IL18RAP (interleukin 18 receptor accessory protein)
- FCGR3B (Fc gamma receptor IIIb)
- VNN2 (vanin 2)
- LILRA6 (leukocyte immunoglobulin like receptor A6)
